Relations of Homo sapiens GUF1 in MSigDB transcription factor motif sets, through Pathway Commons

GUF1 has its expression controlled by FOXO4.